microRNA set: negative regulation of epidermal cell differentiation (GO:0045605)
Species: Homo sapiens
Database: miEAA, GO Annotations indirect mature

microRNAs (3):
- hsa-miR-335-5p
- hsa-miR-130b-3p
- hsa-miR-34a-5p
